Organism: Homo sapiens
Source: Gene Ontology annotations
Aspect: biological process
Evidence codes: IBA biological aspect of ancestor; IDA direct assay; IEA electronic annotation; NAS non-traceable author statement

Genes annotated directly (8):
- GGPS1 (geranylgeranyl diphosphate synthase 1): involved in, IEA; IBA
- HMGCR (3-hydroxy-3-methylglutaryl-CoA reductase): involved in, NAS PMID:18540668; IEA; IBA
- IDI1 (isopentenyl-diphosphate delta isomerase 1): involved in, IDA PMID:8806705; IEA
- IDI2 (isopentenyl-diphosphate delta isomerase 2): involved in, IDA PMID:17202134; IEA
- MVD (mevalonate diphosphate decarboxylase): involved in, IDA PMID:11792727; IDA PMID:14680974; IEA
- MVK (mevalonate kinase): involved in, IDA PMID:14680974; IDA PMID:14730012; IEA
- PDSS1 (decaprenyl diphosphate synthase subunit 1): involved in, IDA PMID:16262699; IEA; IBA
- PDSS2 (decaprenyl diphosphate synthase subunit 2): involved in, IDA PMID:16262699; IEA; IBA

Genes annotated directly: involved in, IEA (5):
- COQ2 (coenzyme Q2, polyprenyltransferase)
- CRPPA (CDP-L-ribitol pyrophosphorylase A)
- FDPS (farnesyl diphosphate synthase)
- HMGCS1 (3-hydroxy-3-methylglutaryl-CoA synthase 1)
- HMGCS2 (3-hydroxy-3-methylglutaryl-CoA synthase 2)

Complexes and other annotated entities (1):
- HMG-CoA reductase complex: involved in, NAS PMID:18540668

Further genes annotated to more specific terms (16):
- ALDH1A1 (aldehyde dehydrogenase 1 family member A1)
- ALDH1A2 (aldehyde dehydrogenase 1 family member A2)
- ALDH1A3 (aldehyde dehydrogenase 1 family member A3)
- AOX1 (aldehyde oxidase 1)
- BCO1 (beta-carotene oxygenase 1)
- CYP1A1 (cytochrome P450 family 1 subfamily A member 1)
- DHDDS (dehydrodolichyl diphosphate synthase subunit)
- DHRS3 (dehydrogenase/reductase 3)
- DHRS9 (dehydrogenase/reductase 9)
- DPM1 (dolichyl-phosphate mannosyltransferase subunit 1, catalytic)
- DPM2 (dolichyl-phosphate mannosyltransferase subunit 2, regulatory)
- DPM3 (dolichyl-phosphate mannosyltransferase subunit 3, regulatory)
- LSS (lanosterol synthase)
- PMVK (phosphomevalonate kinase)
- RBP1 (retinol binding protein 1)
- RPE65 (retinoid isomerohydrolase RPE65)

GO term: isoprenoid biosynthetic process
The chemical reactions and pathways resulting in the formation of an isoprenoid compound, isoprene (2-methylbuta-1,3-diene) or compounds containing or derived from linked isoprene (3-methyl-2-butenylene) residues.
Identifier: GO:0008299
Synonyms: isoprenoid anabolism; isoprenoid biosynthesis; isoprenoid formation; isoprenoid synthesis
Parent terms: is a isoprenoid metabolic process; is a lipid biosynthetic process
Child terms with annotated genes: isopentenyl diphosphate biosynthetic process (7); polyprenol biosynthetic process (1); terpenoid biosynthetic process (22)
